# NONHSAG003057

Organism: Homo sapiens
Source: miEAA, NPInter mature

microRNAs (4):
- hsa-miR-151a-3p
- hsa-miR-28-3p
- hsa-miR-3139
- hsa-miR-708-3p
